Organism: Homo sapiens
Source: ChIP-Atlas target genes
Method: ChIP-seq peaks within 1 kb of the transcription start site, averaged over public experiments; at most 1,000 genes are listed

Genes ranked by mean peak score (5):
PGK1 MTRNR2L8 MTRNR2L2 IRF1 TP53

Factor: RNF20 (ring finger protein 20)
